DisGeNET Gene-Disease Associations
Organism: Homo sapiens
Source: Harmonizome
Gene-disease associations sourced from curated repositories, GWAS catalogues, animal models and the scientific literature

## Invasive Pneumococcal Disease, Recurrent Isolated, 2 (Disorder)
Genes: IKBKG

## Congenital Bleeding Disorder
Genes: F8, IFNL4, PRB2, VWF

## Storm Syndrome
Genes: DGKZ

## Allergic Disorder Of Respiratory System
Genes: AGXT

## Sacral Lipoma
Presence of a lipoma in the region of the sacrum. (Human Phenotype Ontology, HP_0012033)
Genes: RPL10, VANGL1

## Crusting Erythematous Dermatitis
Genes: FOXP3, PEPD

## Pyelonephritis, Xanthogranulomatous
Genes: CCL2, CD68

## Intracranial Thrombosis
Genes: PCYT1A, PLAT, SERPINC1, VWF

## Syndrome Of Infant Of Diabetic Mother
Genes: INS

## Tympanic Membrane Perforation
Genes: FGF2, FGFR1, IL6, VEGFA

## Digital Dermatitis
Genes: CXCL8

## Oroya Fever
Genes: HSPD1

## Gastric Plexiform Fibromyxoma
Genes: DES

## Oral Papillomatosis
Genes: PTEN

## Anomalous Pulmonary Vein
Genes: FOXF1

## Dropped Head Syndrome
Genes: LMNA, MYH7, VCP

## Sessile Serrated Polyposis Cancer Syndrome
Genes: RNF43

## Familial Vesicoureteral Reflux
Genes: ACE, AGTR2, ROBO2, SOX17, TGFB1, TNXB

## Rings Tracheal
Genes: EPHB2, MAPK1, TNFAIP6, TWSG1

## Extra-Abdominal Fibromatosis
Genes: CTNNB1

## Actinic Porokeratosis
Genes: MVK

## Giant Cell Angiofibroma
Genes: CD6

## Oncocytic Schneiderian Papilloma
Genes: KRAS

## Chronic Anxiety
Genes: APOE

## Catamenial Pneumothorax
Genes: TECR

## Indirect Hyperbilirubinemia, Neonatal
Genes: IKBKB, NCOR1, SLC10A1, UGT1A1

## Infantile Paralysis
Genes: PVR

## Ileoanal Pouches
Genes: MUC1, MUC5AC

## Acute Hematogenous Osteomyelitis
Genes: CRP, STAT4

## Idiopathic Acute Pancreatitis
Genes: IL1RN

